# cjd

Organism: Homo sapiens
Source: Harmonizome dataset GeneRIF Biological Term Annotations
Set type: biological term
Association: gene-biological term associations from literature-supported statements describing functions of genes
Measurement: association by literature curation

Creutzfeldt-Jakob disease - a rare prion disease, associated with a number of different mutations of the prion protein gene, existing in sporadic, familial (as an autosomal dominant), and infectious forms, with onset usually in middle life, and having a wide variety of clinical and pathological features. The most commonly seen are varying degrees of spongiform degeneration of neurons, neuronal loss, gliosis, and amyloid plaque formation, accompanied by rapidly progressive dementia, myoclonus, motor disturbances. (Pathway Ontology, PW_0000265)

Genes (10):
ACHE, APOE, BAX, EIF2AK2, MAPT, PRNP, RARB, RPSA, STMN2, YWHAQ
